Relations of Homo sapiens RPL34 in curated interaction databases, through Pathway Commons

RPL34 interacts with ACE2 (BioGRID) [PMID 36057605]; AGR2 (BioGRID) [PMID 30575818]; ANLN (BioGRID) [PMID 31586073]; APP (BioGRID) [PMID 21832049]; ARAF (BioGRID) [PMID 29777862]; ATG13 (BioGRID) [PMID 35271311]; ATG16L1 (BioGRID) [PMID 30196744]; ATG4B (BioGRID) [PMID 35271311]; AURKB (BioGRID) [PMID 31586073]; BAP1 (BioGRID) [PMID 35446349]; BMI1 (IntAct) [PMID 34316702]; BRCA1 (BioGRID) [PMID 25184681, 26831064]; BRD4 (BioGRID) [PMID 30554943, 31239290]; BTF3 (BioGRID) [PMID 33644029]; C8orf33 (BioGRID) [PMID 33961781]; CAND1 (IntAct/BioGRID) [PMID 21145461]; CAPRIN1 (BioGRID) [PMID 35271311]; CAPZB (BioGRID) [PMID 35271311]; CCNF (BioGRID) [PMID 33729478, 36114006]; CDH1 (BioGRID) [PMID 25468996]; CDK2 (BioGRID) [PMID 21319273]; CDK4 (BioGRID) [PMID 10049762]; CDK5 (BioGRID) [PMID 10049762]; CEP63 (IntAct) [PMID 35709258]; CFTR (IntAct/BioGRID) [PMID 26618866, 29924966, 36012204].
RPL34 interacts with CHMP4C (BioGRID) [PMID 31586073]; CIT (BioGRID) [PMID 31586073]; CNBP (IntAct/BioGRID) [PMID 17353931]; COIL (BioGRID) [PMID 34079125]; CSNK2A2 (BioGRID) [PMID 35271311]; CTCF (BioGRID) [PMID 30459231, 35271311]; CUL1 (IntAct/BioGRID) [PMID 21145461]; CUL3 (BioGRID) [PMID 35563538]; CYLD (BioGRID) [PMID 27591049]; DAPK3 (IntAct/BioGRID) [PMID 21988832]; DDRGK1 (BioGRID) [PMID 32807901]; DDX21 (BioGRID) [PMID 34133714]; DDX56 (IntAct/BioGRID) [PMID 17353931]; DDX6 (BioGRID) [PMID 35271311]; DES (BioGRID) [PMID 33961781]; DNAJB14 (BioGRID) [PMID 33957083]; DNAJB8 (BioGRID) [PMID 33957083]; DNAJC17 (BioGRID) [PMID 33957083]; DNAJC19 (BioGRID) [PMID 33957083]; DNAJC2 (BioGRID) [PMID 35271311]; DNAJC25 (BioGRID) [PMID 33957083]; DNAJC5B (BioGRID) [PMID 33957083]; DNAJC8 (BioGRID) [PMID 33957083, 34133714]; DOT1L (BioGRID) [PMID 35850772]; DRG1 (BioGRID) [PMID 35271311].
RPL34 interacts with DUX4 (BioGRID) [PMID 26816005]; E2F1 (IntAct/BioGRID) [PMID 35140242]; EBNA1BP2 (BioGRID) [PMID 26186194]; ECT2 (BioGRID) [PMID 31586073]; EIF2S3 (BioGRID) [PMID 35271311]; EIF6 (IntAct/BioGRID) [PMID 17353931, 26344197]; EMC9 (BioGRID) [PMID 35271311]; ENY2 (BioGRID) [PMID 35271311]; EP300 (BioGRID) [PMID 30110629]; ESR1 (IntAct/BioGRID) [PMID 35140242]; EZH2 (BioGRID) [PMID 36517590]; FAU (IntAct) [PMID 25901680, 29143818]; FBP1 (BioGRID) [PMID 32041737]; FBXW7 (BioGRID) [PMID 33658012]; FHIP2B (IntAct) [PMID 34882091]; FOLR1 (BioGRID) [PMID 34185411]; FOXA1 (BioGRID) [PMID 30572598]; FOXQ1 (IntAct/BioGRID) [PMID 35140242]; G3BP1 (BioGRID) [PMID 35271311]; G3BP2 (BioGRID) [PMID 35271311]; GABARAPL2 (IntAct) [PMID 20562859]; GATA3 (IntAct/BioGRID) [PMID 35140242]; GRWD1 (BioGRID) [PMID 29991511]; GSPT1 (BioGRID) [PMID 35271311]; H4C1 (BioGRID) [PMID 30804502].
RPL34 interacts with H4C11 (BioGRID) [PMID 30804502]; H4C12 (BioGRID) [PMID 30804502]; H4C13 (BioGRID) [PMID 30804502]; H4C14 (BioGRID) [PMID 30804502]; H4C15 (BioGRID) [PMID 30804502]; H4C16 (BioGRID) [PMID 30804502]; H4C2 (BioGRID) [PMID 30804502]; H4C3 (BioGRID) [PMID 30804502]; H4C4 (BioGRID) [PMID 30804502]; H4C5 (BioGRID) [PMID 30804502]; H4C6 (BioGRID) [PMID 30804502]; H4C8 (BioGRID) [PMID 30804502]; H4C9 (BioGRID) [PMID 30804502]; HDAC6 (BioGRID) [PMID 35676659]; HDGF (IntAct/BioGRID) [PMID 21907836]; HMGB2 (BioGRID) [PMID 35271311]; HOOK2 (IntAct) [PMID 34882091]; HRAS (IntAct) [PMID 34591642]; HSPA5 (BioGRID) [PMID 36042349]; HSPA8 (BioGRID) [PMID 32687490]; ITFG1 (BioGRID) [PMID 25437307]; JUN (IntAct) [PMID 25609649]; KBTBD4 (BioGRID) [PMID 33417871]; KBTBD7 (IntAct/BioGRID) [PMID 26496610]; KCNK3 (IntAct) [PMID 36012204].
RPL34 interacts with KIF14 (BioGRID) [PMID 31586073]; KIF20A (BioGRID) [PMID 31586073]; KIF23 (BioGRID) [PMID 31586073]; KLF9 (IntAct/BioGRID) [PMID 35140242]; L1TD1 (IntAct) [PMID 25702638]; LARP7 (BioGRID) [PMID 26725010, 29845934]; LOXL2 (BioGRID) [PMID 31409639]; LRRK2 (IntAct) [PMID 24725412, 31046837]; MAGEB2 (IntAct/BioGRID) [PMID 17353931]; MAP3K14 (IntAct/BioGRID) [PMID 31980649]; MAP4K5 (BioGRID) [PMID 32640226]; MAPT (IntAct) [PMID 26269332, 35063084]; MARCKS (BioGRID) [PMID 34079125]; MATN2 (BioGRID) [PMID 27684187]; MAX (IntAct/BioGRID) [PMID 20195357]; MCM2 (BioGRID) [PMID 25963833]; MEN1 (BioGRID) [PMID 35850772]; MEPCE (BioGRID) [PMID 29845934]; METAP2 (BioGRID) [PMID 35271311]; MICALL2 (BioGRID) [PMID 36307841]; MINK1 (BioGRID) [PMID 32640226]; MOV10 (BioGRID) [PMID 22658674]; MST1R (IntAct/BioGRID) [PMID 35384245]; MTMR6 (BioGRID) [PMID 27432908]; MYB (IntAct/BioGRID) [PMID 35140242].
RPL34 interacts with MYC (BioGRID) [PMID 29467282, 35013218, 36424410]; MYCN (BioGRID) [PMID 35013218]; NAA40 (BioGRID) [PMID 33916271]; NCAPD3 (IntAct) [PMID 29028794]; NCAPH (BioGRID) [PMID 35271311]; NCOR2 (BioGRID) [PMID 33961781]; NDN (BioGRID) [PMID 32529326]; NEK4 (IntAct/BioGRID) [PMID 25798074]; NFX1 (BioGRID) [PMID 31059266]; NGB (BioGRID) [PMID 31405213]; NLRP7 (BioGRID) [PMID 33838681]; NOD2 (IntAct/BioGRID) [PMID 30833792]; NPM1 (IntAct/BioGRID) [PMID 30021884, 35271311]; NPM3 (BioGRID) [PMID 35271311]; NR2C2 (BioGRID) [PMID 30463901]; NXF1 (BioGRID) [PMID 22658674]; PA2G4 (IntAct) [PMID 33479117]; PAGE4 (BioGRID) [PMID 32698014]; PAK4 (IntAct) [PMID 29100370]; PAN2 (BioGRID) [PMID 23398456]; PDZD8 (BioGRID) [PMID 35271311]; PHB1 (BioGRID) [PMID 27025967]; PLEKHA4 (BioGRID) [PMID 31091453]; POLR1E (BioGRID) [PMID 34079125]; POLR2C (BioGRID) [PMID 34079125].
RPL34 interacts with PPM1B (BioGRID) [PMID 37506885]; PPP1CC (BioGRID) [PMID 30344098]; PRC1 (BioGRID) [PMID 31586073]; PRKAB2 (IntAct) [PMID 24625528]; PRKN (BioGRID) [PMID 32929329, 35256949, 35509820]; PRKRA (BioGRID) [PMID 33961781]; PRNP (BioGRID) [PMID 36543142]; PSPC1 (BioGRID) [PMID 35271311]; PSTPIP1 (IntAct/BioGRID) [PMID 17353931]; PTEN (BioGRID) [PMID 31685992]; PTK2 (BioGRID) [PMID 34079125]; PTPN6 (IntAct/BioGRID) [PMID 31980649]; PUM3 (BioGRID) [PMID 33961781]; PYHIN1 (BioGRID) [PMID 28077445]; RAB11B (BioGRID) [PMID 33961781]; RAB11FIP1 (BioGRID) [PMID 33961781]; RAB11FIP5 (BioGRID) [PMID 33961781]; RACK1 (IntAct/BioGRID) [PMID 25901680, 29143818, 35271311]; RAF1 (IntAct/BioGRID) [PMID 36244648, 37045861]; RANBP9 (BioGRID) [PMID 35833506]; RARA (BioGRID) [PMID 30021884, 35271311]; RBM39 (BioGRID) [PMID 28302793, 35271311]; RBM42 (BioGRID) [PMID 35271311]; RBM8A (BioGRID) [PMID 35271311]; RCHY1 (BioGRID) [PMID 34091597].
RPL34 interacts with RECQL4 (BioGRID) [PMID 29229926]; REST (BioGRID) [PMID 27976729]; RHOJ (BioGRID) [PMID 31871319]; RNF113A (BioGRID) [PMID 35819319]; RNF2 (BioGRID) [PMID 24457600]; RNF31 (BioGRID) [PMID 27545878]; RPL10A (IntAct/BioGRID) [PMID 25901680, 26344197, 29143818]; RPL10L (IntAct) [PMID 25901680, 29143818, 33479117]; RPL11 (IntAct/BioGRID) [PMID 25901680, 29143818, 33479117, 35271311]; RPL12 (BioGRID) [PMID 26344197]; RPL13 (IntAct/BioGRID) [PMID 25901680, 26344197, 29143818, 33479117]; RPL13A (IntAct/BioGRID) [PMID 25901680, 26344197, 29143818, 33479117]; RPL14 (IntAct/BioGRID) [PMID 25901680, 26344197, 29143818, 33479117]; RPL15 (IntAct/BioGRID) [PMID 25901680, 26344197, 29143818, 33479117]; RPL17 (IntAct) [PMID 25901680, 29143818, 33479117]; RPL18 (IntAct/BioGRID) [PMID 25901680, 26344197, 29143818, 33479117]; RPL18A (IntAct) [PMID 25901680, 29143818, 33479117]; RPL19 (IntAct/BioGRID) [PMID 25901680, 26344197, 29143818, 33479117, 35271311]; RPL21 (IntAct/BioGRID) [PMID 25901680, 26344197, 29143818, 33479117]; RPL22 (IntAct/BioGRID) [PMID 25901680, 26344197, 29143818, 33479117]; RPL23 (IntAct/BioGRID) [PMID 25901680, 26344197, 29143818]; RPL23A (IntAct/BioGRID) [PMID 25901680, 26344197, 29143818, 33479117]; RPL24 (IntAct/BioGRID) [PMID 25901680, 26344197, 29143818, 33479117]; RPL26 (IntAct/BioGRID) [PMID 25901680, 26344197, 29143818, 33479117]; RPL26L1 (BioGRID) [PMID 26344197].
RPL34 interacts with RPL27 (IntAct/BioGRID) [PMID 25901680, 26344197, 29143818, 30021884, 33479117]; RPL27A (IntAct/BioGRID) [PMID 25901680, 26344197, 29143818, 33479117]; RPL28 (IntAct/BioGRID) [PMID 25901680, 26344197, 29143818, 33479117]; RPL29 (IntAct) [PMID 25901680, 29143818, 33479117]; RPL3 (IntAct/BioGRID) [PMID 25901680, 26344197, 29143818, 33479117]; RPL30 (IntAct/BioGRID) [PMID 25901680, 26344197, 29143818, 30021884, 33479117]; RPL31 (IntAct/BioGRID) [PMID 25901680, 26344197, 29143818]; RPL32 (IntAct/BioGRID) [PMID 25901680, 26344197, 29143818, 33479117]; RPL35 (IntAct/BioGRID) [PMID 25901680, 26344197, 29143818, 33479117]; RPL35A (IntAct/BioGRID) [PMID 25901680, 26344197, 29143818, 33479117]; RPL36 (IntAct/BioGRID) [PMID 25901680, 26344197, 29143818, 33479117]; RPL36A (IntAct) [PMID 25901680, 29143818, 33479117]; RPL37 (IntAct) [PMID 25901680, 29143818, 33479117]; RPL37A (IntAct/BioGRID) [PMID 25901680, 26344197, 29143818, 33479117]; RPL38 (IntAct/BioGRID) [PMID 25901680, 26344197, 29143818, 33479117]; RPL39 (IntAct) [PMID 25901680, 29143818, 33479117]; RPL4 (IntAct/BioGRID) [PMID 25901680, 26344197, 29143818, 33479117, 35271311]; RPL41 (IntAct) [PMID 25901680, 29143818]; RPL5 (IntAct/BioGRID) [PMID 25901680, 26344197, 29143818, 33479117, 35271311]; RPL6 (IntAct/BioGRID) [PMID 25901680, 26344197, 29143818, 33479117]; RPL7 (IntAct/BioGRID) [PMID 25901680, 26344197, 29143818, 33479117]; RPL7A (IntAct/BioGRID) [PMID 25901680, 26344197, 29143818, 33479117]; RPL8 (IntAct/BioGRID) [PMID 25901680, 26344197, 29143818, 33479117]; RPL9 (IntAct/BioGRID) [PMID 25901680, 26344197, 29143818, 33479117]; RPL9P7 (IntAct/BioGRID) [PMID 25901680, 26344197, 29143818, 33479117].
RPL34 interacts with RPL9P8 (IntAct/BioGRID) [PMID 25901680, 26344197, 29143818, 33479117]; RPLP0 (BioGRID) [PMID 26344197, 33961781]; RPLP1 (BioGRID) [PMID 26344197]; RPS10 (IntAct) [PMID 25901680, 29143818]; RPS11 (IntAct/BioGRID) [PMID 25901680, 26344197, 29143818]; RPS12 (IntAct) [PMID 29143818]; RPS13 (IntAct/BioGRID) [PMID 25901680, 26344197, 29143818]; RPS14 (IntAct/BioGRID) [PMID 25901680, 26344197, 29143818]; RPS15 (IntAct/BioGRID) [PMID 25901680, 26344197, 29143818]; RPS15A (IntAct/BioGRID) [PMID 25901680, 26344197, 29143818]; RPS16 (IntAct/BioGRID) [PMID 25901680, 26344197, 29143818, 35271311]; RPS17 (IntAct) [PMID 25901680, 29143818]; RPS18 (IntAct/BioGRID) [PMID 25901680, 26344197, 29143818]; RPS19 (IntAct) [PMID 25901680, 29143818]; RPS2 (IntAct/BioGRID) [PMID 25901680, 26344197, 29143818]; RPS20 (IntAct/BioGRID) [PMID 25901680, 26344197, 29143818]; RPS21 (IntAct/BioGRID) [PMID 25901680, 26344197, 29143818]; RPS23 (IntAct/BioGRID) [PMID 25901680, 26344197, 29143818]; RPS24 (IntAct) [PMID 25901680, 29143818]; RPS25 (IntAct/BioGRID) [PMID 25901680, 26344197, 29143818]; RPS26 (IntAct/BioGRID) [PMID 25901680, 26344197, 29143818]; RPS27 (IntAct/BioGRID) [PMID 25901680, 26344197, 29143818]; RPS27A (IntAct/BioGRID) [PMID 25901680, 26344197, 29143818]; RPS28 (IntAct) [PMID 25901680, 29143818]; RPS29 (IntAct) [PMID 25901680, 29143818].
RPL34 interacts with RPS3 (IntAct/BioGRID) [PMID 25901680, 26344197, 29143818]; RPS3A (IntAct/BioGRID) [PMID 25901680, 26344197, 29143818]; RPS4X (IntAct) [PMID 25901680, 29143818]; RPS5 (IntAct) [PMID 25901680, 29143818]; RPS6 (IntAct/BioGRID) [PMID 25901680, 26344197, 29143818]; RPS6KA2 (IntAct/BioGRID) [PMID 31980649]; RPS7 (IntAct) [PMID 25901680, 29143818]; RPS8 (IntAct/BioGRID) [PMID 25901680, 26344197, 29143818]; RPS9 (IntAct/BioGRID) [PMID 25901680, 26344197, 29143818]; RPSA (IntAct/BioGRID) [PMID 25901680, 26344197, 29143818]; RRP1B (IntAct) [PMID 20926688]; RRS1 (IntAct/BioGRID) [PMID 28514442, 33961781]; SEC61B (BioGRID) [PMID 35271311]; SEC63 (BioGRID) [PMID 33957083]; SFN (BioGRID) [PMID 17361185]; SLC16A11 (IntAct) [PMID 28666119]; SNIP1 (BioGRID) [PMID 30404004]; SNRNP70 (BioGRID) [PMID 29802200]; SOX2 (BioGRID) [PMID 21280222, 34732716]; SRP19 (BioGRID) [PMID 35271311]; SRP68 (BioGRID) [PMID 35271311]; SRP72 (BioGRID) [PMID 35271311]; SRP9 (BioGRID) [PMID 35271311]; SRPK2 (BioGRID) [PMID 26167880]; STAU1 (BioGRID) [PMID 30948266].
RPL34 interacts with STIP1 (BioGRID) [PMID 33239621]; TAL1 (IntAct/BioGRID) [PMID 35140242]; TIPARP (BioGRID) [PMID 35439318]; TNF (BioGRID) [PMID 27545878]; TRIM25 (BioGRID) [PMID 29117863]; TRIM31 (BioGRID) [PMID 34650049]; TRIM67 (BioGRID) [PMID 36215168]; TRIP4 (BioGRID) [PMID 27684187]; UBA52 (IntAct/BioGRID) [PMID 25901680, 26344197, 29143818, 33479117]; UBB (BioGRID) [PMID 26344197]; UBC (BioGRID) [PMID 26344197]; UBL4A (BioGRID) [PMID 23246001]; UFL1 (BioGRID) [PMID 32807901]; USP14 (BioGRID) [PMID 30425250]; VRK1 (BioGRID) [PMID 28927264]; WDR5 (BioGRID) [PMID 33022573]; WWP2 (BioGRID) [PMID 31048545]; XPC (IntAct) [PMID 34591642]; ZBTB1 (BioGRID) [PMID 24657165]; ZC3H18 (IntAct/BioGRID) [PMID 29298432]; ZDHHC5 (IntAct) [PMID 31402609]; ZNF320 (BioGRID) [PMID 33961781]; ZNF746 (BioGRID) [PMID 25315684]; ZRANB1 (BioGRID) [PMID 35944360].
RPL34 is in a complex with DICER1 (CORUM) [PMID 17507929]; EIF6 (CORUM) [PMID 17507929]; FAU (CORUM) [PMID 14681386]; MOV10 (CORUM) [PMID 17507929]; RNA28S5 (IntAct) [PMID 14681455, 25901680, 26684695, 30075139, 34081545, 36517592]; RNA5-8S5 (IntAct) [PMID 14681455, 25901680, 26684695, 30075139, 34081545, 36517592]; RNA5S17 (IntAct) [PMID 14681455, 25901680, 26684695, 30075139, 34081545, 36517592]; RPL10 (IntAct/CORUM) [PMID 14681386, 14681455, 25901680, 26684695, 30075139, 34081545 and 1 more]; RPL10A (IntAct/CORUM) [PMID 14681386, 14681455, 17507929, 25901680, 26684695, 30075139 and 2 more]; RPL10L (IntAct) [PMID 14681455, 25901680, 30075139]; RPL11 (IntAct/CORUM) [PMID 14681386, 14681455, 17507929, 25901680, 26684695, 30075139 and 2 more]; RPL12 (IntAct/CORUM) [PMID 14681386, 14681455, 17507929, 25901680, 26684695, 30075139 and 2 more]; RPL13 (IntAct/CORUM) [PMID 14681386, 14681455, 17507929, 25901680, 26684695, 30075139 and 2 more]; RPL13A (IntAct/CORUM) [PMID 14681386, 14681455, 25901680, 26684695, 30075139, 34081545 and 1 more]; RPL14 (IntAct/CORUM) [PMID 14681386, 14681455, 17507929, 25901680, 26684695, 30075139 and 2 more]; RPL15 (IntAct/CORUM) [PMID 14681386, 14681455, 17507929, 25901680, 26684695, 30075139 and 2 more]; RPL17 (IntAct/CORUM) [PMID 14681386, 14681455, 25901680, 26684695, 30075139, 34081545 and 1 more]; RPL18 (IntAct/CORUM) [PMID 14681386, 14681455, 25901680, 26684695, 30075139, 34081545 and 1 more]; RPL18A (IntAct/CORUM) [PMID 14681386, 14681455, 17507929, 25901680, 26684695, 30075139 and 2 more]; RPL19 (IntAct/CORUM) [PMID 14681386, 14681455, 17507929, 25901680, 26684695, 30075139 and 2 more]; RPL21 (IntAct/CORUM) [PMID 14681386, 14681455, 17507929, 25901680, 26684695, 30075139 and 2 more]; RPL22 (CORUM) [PMID 14681386]; RPL23 (IntAct/CORUM) [PMID 14681386, 14681455, 25901680, 26684695, 30075139, 34081545 and 1 more]; RPL23A (IntAct/CORUM) [PMID 14681386, 14681455, 25901680, 26684695, 30075139, 34081545 and 1 more]; RPL24 (IntAct/CORUM) [PMID 14681386, 14681455, 25901680, 26684695, 30075139, 34081545 and 1 more].
RPL34 is in a complex with RPL26 (CORUM) [PMID 14681386]; RPL27 (IntAct/CORUM) [PMID 14681386, 14681455, 17507929, 25901680, 26684695, 30075139 and 2 more]; RPL27A (IntAct/CORUM) [PMID 14681386, 14681455, 25901680, 26684695, 30075139, 34081545 and 1 more]; RPL28 (IntAct/CORUM) [PMID 14681386, 14681455, 17507929, 25901680, 26684695, 30075139 and 2 more]; RPL29 (IntAct/CORUM) [PMID 14681386, 14681455, 25901680, 26684695, 30075139, 34081545 and 1 more]; RPL3 (IntAct/CORUM) [PMID 14681386, 14681455, 25901680, 30075139]; RPL30 (IntAct/CORUM) [PMID 14681386, 14681455, 17507929, 25901680, 26684695, 30075139 and 2 more]; RPL31 (IntAct/CORUM) [PMID 14681386, 14681455, 25901680, 26684695, 30075139, 34081545 and 1 more]; RPL32 (IntAct/CORUM) [PMID 14681386, 14681455, 17507929, 25901680, 26684695, 30075139 and 2 more]; RPL35 (IntAct/CORUM) [PMID 14681386, 14681455, 25901680, 26684695, 30075139, 34081545 and 1 more]; RPL35A (IntAct/CORUM) [PMID 14681386, 14681455, 17507929, 25901680, 26684695, 30075139 and 2 more]; RPL36 (IntAct/CORUM) [PMID 14681386, 14681455, 17507929, 25901680, 26684695, 30075139 and 2 more]; RPL36A (IntAct/CORUM) [PMID 14681386, 14681455, 25901680, 26684695, 30075139, 34081545 and 1 more]; RPL37 (IntAct/CORUM) [PMID 14681386, 14681455, 25901680, 26684695, 30075139, 34081545 and 1 more]; RPL37A (IntAct/CORUM) [PMID 14681386, 14681455, 17507929, 25901680, 26684695, 30075139 and 2 more]; RPL38 (IntAct/CORUM) [PMID 14681386, 14681455, 25901680, 26684695, 30075139, 34081545 and 1 more]; RPL39 (IntAct/CORUM) [PMID 14681386, 14681455, 25901680, 26684695, 30075139, 34081545 and 1 more]; RPL39L (IntAct) [PMID 14681455, 25901680, 30075139]; RPL3L (IntAct) [PMID 14681455, 25901680, 26684695, 30075139, 34081545, 36517592]; RPL4 (IntAct/CORUM) [PMID 14681386, 14681455, 25901680, 26684695, 30075139, 34081545 and 1 more]; RPL41 (IntAct/CORUM) [PMID 14681386, 14681455, 25901680, 26684695, 30075139, 34081545 and 1 more]; RPL5 (IntAct/CORUM) [PMID 14681386, 14681455, 25901680, 26684695, 30075139, 34081545 and 1 more]; RPL6 (IntAct/CORUM) [PMID 14681386, 14681455, 25901680, 26684695, 30075139, 34081545 and 1 more]; RPL7 (IntAct/CORUM) [PMID 14681386, 14681455, 17507929, 25901680, 26684695, 30075139 and 2 more]; RPL7A (IntAct/CORUM) [PMID 14681386, 14681455, 17507929, 25901680, 26684695, 30075139 and 2 more].
RPL34 is in a complex with RPL8 (IntAct/CORUM) [PMID 14681386, 14681455, 25901680, 26684695, 30075139, 34081545 and 1 more]; RPL9 (IntAct/CORUM) [PMID 14681386, 14681455, 25901680, 26684695, 30075139, 34081545 and 1 more]; RPL9P7 (IntAct/CORUM) [PMID 14681386, 14681455, 25901680, 26684695, 30075139, 34081545 and 1 more]; RPL9P8 (IntAct/CORUM) [PMID 14681386, 14681455, 25901680, 26684695, 30075139, 34081545 and 1 more]; RPLP0 (IntAct/CORUM) [PMID 14681386, 14681455, 25901680, 26684695, 30075139, 34081545 and 1 more]; RPLP1 (IntAct/CORUM) [PMID 14681386, 14681455, 17507929, 25901680, 26684695, 30075139 and 2 more]; RPLP2 (IntAct/CORUM) [PMID 14681386, 14681455, 17507929, 25901680, 26684695, 30075139 and 2 more]; RPS10 (CORUM) [PMID 14681386]; RPS11 (CORUM) [PMID 14681386]; RPS12 (CORUM) [PMID 14681386]; RPS13 (CORUM) [PMID 14681386]; RPS14 (CORUM) [PMID 14681386]; RPS15 (CORUM) [PMID 14681386]; RPS15A (CORUM) [PMID 14681386]; RPS16 (CORUM) [PMID 14681386]; RPS17 (CORUM) [PMID 14681386]; RPS18 (CORUM) [PMID 14681386]; RPS19 (CORUM) [PMID 14681386]; RPS2 (CORUM) [PMID 14681386]; RPS20 (CORUM) [PMID 14681386]; RPS21 (CORUM) [PMID 14681386]; RPS23 (CORUM) [PMID 14681386]; RPS24 (CORUM) [PMID 14681386]; RPS25 (CORUM) [PMID 14681386]; RPS26 (CORUM) [PMID 14681386].
RPL34 is in a complex with RPS27 (CORUM) [PMID 14681386]; RPS27A (CORUM) [PMID 14681386]; RPS28 (CORUM) [PMID 14681386]; RPS29 (CORUM) [PMID 14681386]; RPS3 (CORUM) [PMID 14681386]; RPS3A (CORUM) [PMID 14681386]; RPS4X (CORUM) [PMID 14681386]; RPS4Y1 (CORUM) [PMID 14681386]; RPS5 (CORUM) [PMID 14681386]; RPS6 (CORUM) [PMID 14681386]; RPS7 (CORUM) [PMID 14681386]; RPS8 (CORUM) [PMID 14681386]; RPS9 (CORUM) [PMID 14681386]; RPSA (CORUM) [PMID 14681386]; RSL24D1 (CORUM) [PMID 17507929]; UBA52 (IntAct/CORUM) [PMID 14681386, 14681455, 25901680, 26684695, 30075139, 34081545 and 1 more].